# Chromosome 17

Organism: Homo sapiens
Source: miEAA, miRBase Chromosomes precursor

microRNAs (110):
hsa-mir-10226 hsa-mir-3678 hsa-mir-195 hsa-mir-4521 hsa-mir-4733 hsa-mir-4738 hsa-mir-1269b hsa-mir-423 hsa-mir-6516 hsa-mir-6780a hsa-mir-2117 hsa-mir-4737 hsa-mir-8059 hsa-mir-657 hsa-mir-548aa-2 hsa-mir-6786 hsa-mir-193a hsa-mir-4314 hsa-mir-635 hsa-mir-4315-2 hsa-mir-6776 hsa-mir-6787 hsa-mir-4732 hsa-mir-21 hsa-mir-4740
hsa-mir-4730 hsa-mir-548h-3 hsa-mir-1203 hsa-mir-2909 hsa-mir-144 hsa-mir-4729 hsa-mir-6865 hsa-mir-22 hsa-mir-3183 hsa-mir-6781 hsa-mir-6080 hsa-mir-3184 hsa-mir-3614 hsa-mir-5089 hsa-mir-4524a hsa-mir-152 hsa-mir-4724 hsa-mir-4727 hsa-mir-4520-1 hsa-mir-324 hsa-mir-1180 hsa-mir-365b hsa-mir-4520-2 hsa-mir-196a-1 hsa-mir-5047
hsa-mir-3065 hsa-mir-548d-2 hsa-mir-6510 hsa-mir-6864 hsa-mir-6884 hsa-mir-6868 hsa-mir-10a hsa-mir-4728 hsa-mir-5010 hsa-mir-301a hsa-mir-4739 hsa-mir-4725 hsa-mir-6782 hsa-mir-454 hsa-mir-6778 hsa-mir-6784 hsa-mir-451a hsa-mir-4315-1 hsa-mir-6883 hsa-mir-338 hsa-mir-548bc hsa-mir-4734 hsa-mir-4524b hsa-mir-1250 hsa-mir-3186
hsa-mir-4525 hsa-mir-6129 hsa-mir-6785 hsa-mir-632 hsa-mir-6866 hsa-mir-1253 hsa-mir-4731 hsa-mir-3064 hsa-mir-212 hsa-mir-33b hsa-mir-634 hsa-mir-3185 hsa-mir-6867 hsa-mir-4523 hsa-mir-132 hsa-mir-378j hsa-mir-744 hsa-mir-548at hsa-mir-451b hsa-mir-633 hsa-mir-142 hsa-mir-3615 hsa-mir-4723 hsa-mir-6783 hsa-mir-4316
hsa-mir-636 hsa-mir-497 hsa-mir-1268b hsa-mir-4736 hsa-mir-4726 hsa-mir-6777 hsa-mir-1288 hsa-mir-6779 hsa-mir-6165 hsa-mir-4522
